Organism: Homo sapiens
Source: miEAA, miRTarBase mature

microRNAs (11):
hsa-miR-3141, hsa-miR-34a-5p, hsa-miR-34c-5p, hsa-miR-375-3p, hsa-miR-449a, hsa-miR-449b-5p, hsa-miR-486-3p, hsa-miR-6132, hsa-miR-6510-5p, hsa-miR-6805-5p, hsa-miR-6836-5p

microRNA set: CRABP2
